Organism: Homo sapiens
Source: singleCellBase
Tissue: Blood

Markers, PMID 32070421 (2):
- CD44 (CD44 molecule (IN blood group))
- MCAM (melanoma cell adhesion molecule)

Markers, PMID 32070421 (2):
- CD44 (CD44 molecule (IN blood group))
- MCAM (melanoma cell adhesion molecule)

Cell type: Chondrocytes, Blood
Subtypes: Pre-chondrocytes
Papers: Prospective isolation of chondroprogenitors from Human iPSCs based on cell surface markers identified using a CRISPR-Cas9- generated reporter
